# rbv

Organism: Homo sapiens
Source: Harmonizome dataset GeneRIF Biological Term Annotations
Set type: biological term
Association: gene-biological term associations from literature-supported statements describing functions of genes
Measurement: association by literature curation

Genes (8):
- IFNL4 (interferon lambda 4 (gene/pseudogene))
- SLC28A3 (solute carrier family 28 member 3)
- SLC28A2 (solute carrier family 28 member 2)
- ITPA (inosine triphosphatase)
- CLDN1 (claudin 1)
- HLA-DQB1 (major histocompatibility complex, class II, DQ beta 1)
- CDH1 (cadherin 1)
- IFNL3 (interferon lambda 3)
